GO term: nervous system development
Species: Sus scrofa
Database: Gene Ontology annotations
Description: The process whose specific outcome is the progression of nervous tissue over time, from its formation to its mature state.
Identifier: GO:0007399
Parent terms: is a system development; is a animal gross anatomical part developmental process
Child terms with annotated genes: ensheathment of neurons (47); synapse assembly (59); central nervous system development (360); peripheral nervous system development (23); notochord formation (1); prechordal plate formation (1); nerve development (36); neural tube development (29); neurogenesis (681); autonomic nervous system development (26); synapse maturation (9); ganglion development (11)
Aspect: biological process
Further genes annotated only to more specific terms: 869
Evidence codes: IBA biological aspect of ancestor; IEA electronic annotation; ISS sequence or structural similarity

Genes annotated directly (3):
- RBFOX3 (RNA binding fox-1 homolog 3): involved in, IEA; IBA
- SOX11 (SRY-box transcription factor 11): involved in, ISS; IEA
- SOX4 (SRY-box transcription factor 4): involved in, ISS; IEA

Genes annotated directly: involved in, IEA (60):
NRN1L, RET, MYLIP, NEUROD4, MARK4, NRG1, NRTN, ARTN, MAP1B, ZMYND8, NEUROD2, SDHA, UGT8, TEAD2, CELSR2, NRG3, CD9, SLIT1, POU3F2, DSCAML1, NR2E1, NLGN1, MAP1A, ROBO3, VLDLR,
IRF2BPL, PROP1, ANKLE2, DNER, TPP1, NEUROD1, EPHB2, EP400, MAP1S, CNTN4, NEUROD6, PMP22, ADNP2, SRRM4, IL1RAPL2, NRN1, UTP11, NUMBL, SMARCA4, NBL1, ASCL1, PAFAH1B1, RBFOX2, NDUFV2, CER1,
NDP, OTOG, SEMA5A, NRG2, RBFOX1, EFNB3, PRPS1, CHRNA3, CELSR1, TBC1D23

Genes annotated directly: involved in, IBA (61):
- ACVR1C (activin A receptor type 1C)
- IGF2BP3 (insulin like growth factor 2 mRNA binding protein 3)
- NAV1 (neuron navigator 1)
- MAMDC4 (MAM domain containing 4)
- CNTNAP1 (contactin associated protein 1)
- MERTK (MER proto-oncogene, tyrosine kinase)
- GFRA1 (GDNF family receptor alpha 1)
- RXRG (retinoid X receptor gamma)
- NR2F1 (nuclear receptor subfamily 2 group F member 1)
- TGFBR2 (transforming growth factor beta receptor 2)
- GFRA2 (GDNF family receptor alpha 2)
- RXRA (retinoid X receptor alpha)
- C3orf70
- SRGAP1 (SLIT-ROBO Rho GTPase activating protein 1)
- CABLES1 (Cdk5 and Abl enzyme substrate 1)
- DLG1 (discs large MAGUK scaffold protein 1)
- LRP5 (LDL receptor related protein 5)
- LDB2 (LIM domain binding 2)
- EGFLAM (EGF like, fibronectin type III and laminin G domains)
- ARHGAP4 (Rho GTPase activating protein 4)
- IGF2BP1 (insulin like growth factor 2 mRNA binding protein 1)
- MDGA2 (MAM domain containing glycosylphosphatidylinositol anchor 2)
- NAV2 (neuron navigator 2)
- NRSN2 (neurensin 2)
- PAX2 (paired box 2)
- LAMA3 (laminin subunit alpha 3)
- BOC (BOC cell adhesion associated, oncogene regulated)
- CSPG4 (chondroitin sulfate proteoglycan 4)
- A0A4X1TMD3
- TFAP2B (transcription factor AP-2 beta)
- SRGAP3 (SLIT-ROBO Rho GTPase activating protein 3)
- TGFBR1 (transforming growth factor beta receptor 1)
- APC (APC regulator of WNT signaling pathway)
- AXL (AXL receptor tyrosine kinase)
- PAX3 (paired box 3)
- NR2F2 (nuclear receptor subfamily 2 group F member 2)
- RXRB (retinoid X receptor beta)
- KCTD16 (potassium channel tetramerization domain containing 16)
- NRXN1 (neurexin 1)
- LRP6 (LDL receptor related protein 6)
- MST1R (macrophage stimulating 1 receptor)
- IGF2BP2 (insulin like growth factor 2 mRNA binding protein 2)
- MDGA1 (MAM domain containing glycosylphosphatidylinositol anchor 1)
- CDON (cell adhesion associated, oncogene regulated)
- FN1 (fibronectin 1)
- A0A287A4G3
- SRGAP2 (SLIT-ROBO Rho GTPase activating protein 2)
- KCTD8 (potassium channel tetramerization domain containing 8)
- PAX5 (paired box 5)
- NR2F6 (nuclear receptor subfamily 2 group F member 6)
- A0A8W4FCZ3
- LAMA4 (laminin subunit alpha 4)
- LDB1 (LIM domain binding 1)
- TYRO3 (TYRO3 protein tyrosine kinase)
- KCTD12 (potassium channel tetramerization domain containing 12)
- NRXN3 (neurexin 3)
- PTPRF (protein tyrosine phosphatase receptor type F)
- USP20 (ubiquitin specific peptidase 20)
- USP33 (ubiquitin specific peptidase 33)
- APC2 (APC regulator of WNT signaling pathway 2)
- CNTNAP5 (contactin associated protein family member 5)

Genes annotated directly: involved in, IBA; IEA (10):
INTU ZC4H2 NRSN1 AGRN CTF1 ACTL6A CNTNAP4 PPT1 CDC25C CLN8
